Organism: Homo sapiens
Source: Probes & Drugs

Targets (7):
- AAK1 (AP2 associated kinase 1): inhibitor; biochemical pActivity 6.08
- AURKA (aurora kinase A): biochemical pActivity 5.5
- AURKB (aurora kinase B): biochemical pActivity 5.1
- MELK (maternal embryonic leucine zipper kinase): inhibitor; biochemical pActivity 5.88
- PDPK1 (3-phosphoinositide dependent protein kinase 1): biochemical pActivity 6.6
- STK17A (serine/threonine kinase 17a): inhibitor
- TGFBR1 (transforming growth factor beta receptor 1): biochemical pActivity 5.7

Compound: GSK2250882
